GO term: positive regulation of leukocyte adhesion to arterial endothelial cell
Species: Mus musculus
Database: Gene Ontology annotations
Description: Any process that activates or increases the frequency, rate or extent of leukocyte adhesion to arterial endothelial cell.
Identifier: GO:1904999
Synonyms: up regulation of leukocyte adhesion to arterial endothelial cell; up-regulation of leukocyte adhesion to arterial endothelial cell; upregulation of leukocyte adhesion to arterial endothelial cell
Parent terms: is a positive regulation of leukocyte adhesion to vascular endothelial cell; is a regulation of leukocyte adhesion to arterial endothelial cell
Regulates: positively regulates leukocyte adhesion to arterial endothelial cell
Aspect: biological process
Evidence codes: IEA electronic annotation; IMP mutant phenotype; ISO sequence orthology

Genes annotated directly (5):
- Epha4 (Eph receptor A4): involved in, IEA; ISO
- Efnb2 (ephrin B2): involved in, IEA; ISO
- Tnf (tumor necrosis factor): involved in, IEA; ISO
- Sell (selectin, lymphocyte): involved in, ISO
- Alox5 (arachidonate 5-lipoxygenase): involved in, IMP PMID:23720274
